Organism: Homo sapiens
Source: Human Phenotype Ontology gene annotations

Genes with this phenotype in their diseases (1):
- SYNGAP1 (synaptic Ras GTPase activating protein 1): SYNGAP1-related developmental and epileptic encephalopathy (ORPHA:544254, occasional)

Further genes annotated to more specific terms (103):
ACTA2 ACVRL1 ADA2 AHCY AIFM1 ALDH7A1 ALG11 ALG12 ALG2 ALG9 ANGPTL6 APP ATP11A CD109 CDH2 CHD3 COL3A1 COX16 CUX1 DCC DNM1 DOCK8 DST DTYMK EFEMP2
ELN ENG F10 FBN1 FOXE3 GAA GCDH GDF2 GP1BA GP1BB GRIN1 GTPBP2 HEY2 HOXA13 IDH1 IFT56 ITGA2 ITGA2B ITGB3 KIFBP L1CAM LMNB2 LOX MAN2C1 MAT2A
MFAP5 MPDU1 MRE11 MT-CO1 MT-CO2 MT-CO3 MT-ND1 MT-ND4 MT-ND5 MT-ND6 MT-TF MT-TH MT-TL1 MT-TQ MT-TS1 MT-TS2 MT-TW MTRR MYH11 MYLK NARS1 NMNAT1 OTUD7A PIGA PIGW
PLCH1 PLPBP PRKG1 RASA1 RNU2-2 RNU4ATAC SEPSECS SLC33A1 SMAD2 SMAD3 SMAD4 SNAPIN SNRPN STIM1 TGFB2 TGFB3 TGFBR1 TGFBR2 TGFBR3 THSD1 THSD4 TSEN15 TSEN2 TSEN34 TSEN54
WAC WARS2 ZFX

Phenotype: Abnormal subarachnoid space morphology
Abnormality in the space in the meninges beneath the arachnoid membrane and above the pia mater that contains the cerebrospinal fluid.
Identifier: HP:0012703
Synonyms: Abnormality of the subarachnoid space
Parent terms: is a Morphological central nervous system abnormality
Child terms with annotated genes: Subarachnoid hemorrhage (41); Widened subarachnoid space (53); Interhemispheric cyst (8); Enlarged interhemispheric fissure (1)
